intronic transcription regulatory region sequence-specific DNA binding
Macaca mulatta, Gene Ontology annotations

Binding to an intronic DNA sequence that regulates the transcription of the transcript it is contained within.

Identifier: GO:0001161
Parent terms: is a transcription cis-regulatory region binding
Child terms with annotated genes: RNA polymerase II intronic transcription regulatory region sequence-specific DNA binding (9)
Aspect: molecular function
Evidence codes: IEA electronic annotation

Genes annotated directly (3):
- BCL6 (BCL6 transcription repressor): enables, IEA
- GRHL2 (grainyhead like transcription factor 2): enables, IEA
- NKX2-1 (NK2 homeobox 1): enables, IEA

Further genes annotated to more specific terms (9):
HSF1, HSF2, NCOA2, RXRA, SMYD3, VAX1, VAX2, ZC3H8, ZNF350
